# Ferric reductase transmembrane component-like domain

Organism: Homo sapiens
Source: Harmonizome dataset InterPro Predicted Protein Domain Annotations
Set type: protein domain
Association: protein-protein domain associations by sequence similarity to domain signatures
Measurement: association by computational motif search

Genes (12):
DUOX1 DUOX2 STEAP1B STEAP3 STEAP4 STEAP2 STEAP1 NOX1 NOX3 NOX5 CYBB NOX4

Link: https://www.ebi.ac.uk/interpro/entry/IPR013130
